primary ovarian insufficiency 10
Danio rerio, Alliance of Genome Resources disease annotations

A primary ovarian insufficiency that is characterized by primary amenorrhea, hypergonadotropic ovarian insufficiency, and genomic instability in somatic cells and that has material basis in homozygous mutation in the MCM8 gene on chromosome 20p.

Identifier: DOID:0080867
Synonyms: MCM8-RELATED CONDITION; POF10; premature ovarian failure 10
Parent terms: is a autosomal recessive disease; is a primary ovarian insufficiency
Evidence codes: IEA electronic annotation

Associated genes (1):
- mcm8 (minichromosome maintenance 8 homologous recombination repair factor): implicated via orthology, IEA based on MCM8 (Hsa)
